# ZNF431 (zinc finger protein 431)

Organism: Homo sapiens
Source: ChEA3 tissue library, heart
Content: genes co-expressed with the factor in samples of this tissue

Co-expressed genes (300):
TUT4, CEP43, ZNF445, UBN2, MRPL42, ZFP14, ATAD2B, MDM4, ZNF141, AGO3, ZNF426, RBM26, EMSY, ZNF793, MAP3K4, ZNF562, ICE2, ANGEL2, BDP1, ZNF250, ZNF587, HELB, MYO9A, CENPC, SENP7,
NAA16, CDKL5, FAM135A, SMAD2, ZNF776, ZNF714, ZNF254, ZNF708, ATF7IP, HACE1, CHD6, ZSCAN30, ZBTB25, SLC60A2, ZNF451, SCAF8, ANKRD26, NKTR, RAPGEF2, AGO4, TNRC6B, PDS5B, MPHOSPH9, ABI2, ZBTB8B,
GPALPP1, U2SURP, WDFY3, ZNF430, ZNF483, ZNF780B, PTBP2, ZNF788P, ZNF26, ZDHHC15, CCNT2, CYB5R5, ZNF91, UBR5, BMPR1A, TFDP2, KLF8, PHC3, CEP350, SPG11, OXNAD1, ZNF595, MTPAP, CEP95, TCEANC2,
N4BP2L2, DYRK1A, ZKSCAN3, MAPKAPK5, CNKSR3, ZNF606, FAM221A, MKLN1, SSBP2, ZNF527, ARID2, NOL9, ELF2, KLRD1, CNTRL, PDE6A, ANKRD17, SECISBP2, USP45, ZNF782, ZNF101, MBD5, ZNF721, NR2C2, ZNF234,
RAPGEF6, CDKAL1, DENND4C, TTC21B, INO80D, LATS1, ZNF283, ASH1L, NIPBL, RTTN, ZNF268, ERCC6L2, BRAF, ZNF780A, USP8, ASB3, PAN3, PCDHA4, ZBTB10, STK3, JMJD1C, MAP3K2, XRCC2, ZFYVE16, RSBN1,
LRRC57, DDX6, SETD2, ZNF33A, STK33, PCM1, EPC1, ZNF557, C6orf163, RBM28, SMYD4, DLG2, GIGYF2, ZNF493, WDFY2, SPICE1, TRPM7, ZBTB8A, ZNF519, BIRC6, CEP192, KANSL1, ZNF644, LIFR, MEIOC,
ZNF551, TRAPPC2, MAGI3, HINFP, ARFGEF1, MLLT10, MLH3, ZNF737, PIK3C3, UBXN7, ZFP82, RLF, ZNF726, MED17, ZBTB44, TNRC6A, DMTF1, KAT6B, ZNF138, CHD2, ZNF568, MYSM1, ATRX, ESCO1, CCDC122,
LCLAT1, BRD10, REV3L, ZNF333, DICER1, RP11-536C10.3, ZNF510, HERC1, SP4, ZNF559, BLTP1, ORC2, FAM227A, MTRFR, ZNF207, ZNF507, PLCB1, ZNF480, SPATA6L, KMT2C, SHISA9, ZNF548, DZIP3, NCOR1, PPP1R9A,
GPATCH2L, ZNF418, ZNF7, ZNF660, NCBP3, CEP290, KMT5B, PAXIP1, ZNF236, MCM9, GON4L, RUFY2, ZNF546, TDRD3, PLXNC1, LINC02210, DGKH, THOC1, SPATA6, GK5, SYNE2, KMT2E, KLF12, CCDC88A, CEP112,
GRK3, ATL2, SMG1P3, SPEF2, TMEM212, NPFFR1, TRMT9B, RP11-169L17.3, C8orf44, MTR, ZNF43, PXYLP1, NPHP3, CSPP1, RUFY3, AKAP9, ZNF678, NUFIP2, ZFX, MPDZ, DENND11, HNRNPA1P54, TRMT10B, ATE1, MPV17L,
HECTD1, SMC5, MSI2, ALS2, TNRC6C, SHPRH, MARCHF6, TMEM213, DEPDC5, ZNF594, AFF1, LPP, MTO1, SOS1, SMG1, DDHD1, RBM33, ZNF549, KIF1B, TNKS, AL023806.1, ZNF407, ZNF37BP, SLC16A10, OTULIN,
RREB1, TPP2, NCOA2, ZNF791, FANCC, OR7D2, TRAPPC8, CNTLN, DPY19L2P2, RANBP2, SCAF11, HEMK2, GTPBP10, RAD54L2, ABHD18, RNPC3, KIR3DX1, MBTD1, CLK4, KRIT1, CPSF6, SYNRG, SZT2, KRABD5, INTU
